INDIBULIN
Homo sapiens, DGIdb

Targets (16):
- TUB (TUB bipartite transcription factor): TTD
- TUBA1A (tubulin alpha 1a): inhibitor; ChEMBL
- TUBA1B (tubulin alpha 1b): inhibitor; ChEMBL
- TUBA1C (tubulin alpha 1c): inhibitor; ChEMBL
- TUBA3C (tubulin alpha 3c): inhibitor; ChEMBL
- TUBA3E (tubulin alpha 3e): inhibitor; ChEMBL
- TUBA4A (tubulin alpha 4a): inhibitor; ChEMBL
- TUBB (tubulin beta class I): inhibitor; ChEMBL
- TUBB1 (tubulin beta 1 class VI): inhibitor; ChEMBL
- TUBB2A (tubulin beta 2A class IIa): inhibitor; ChEMBL
- TUBB2B (tubulin beta 2B class IIb): inhibitor; ChEMBL
- TUBB3 (tubulin beta 3 class III): inhibitor; ChEMBL
- TUBB4A (tubulin beta 4A class IVa): inhibitor; ChEMBL
- TUBB4B (tubulin beta 4B class IVb): inhibitor; ChEMBL
- TUBB6 (tubulin beta 6 class V): inhibitor; ChEMBL
- TUBB8 (tubulin beta 8 class VIII): inhibitor; ChEMBL
